Chromosome 4 short arm deletion
Homo sapiens, Enrichr library Rare Diseases AutoRIF ARCHS4 Predictions

Set type: genes associated with a disease
Resource: https://amp.pharm.mssm.edu/geneshot/

Genes (200):
AC068137.13, AC114755.4, ACTG1, ACTR1A, ALYREF, ANKRD13B, AP2B1, ARHGAP33, ASCL1, ATAD3A, ATAT1, ATP2A2, B4GALNT4, B4GALT2, BOP1, C1QBP, CBX1, CCT3, CCT7, CDK16, CDT1, CELF3, CELSR3, CHAF1A, CHD4,
CHERP, CKAP5, CKB, CLUH, CSNK1E, CTB-50L17.10, CTNNA2, CYC1, DBN1, DCTN1, DDB1, DHFR, DHX30, DPYSL4, DPYSL5, DVL1, DYNC1H1, E2F1, EEF1A1P27, EIF4G1, EIF5A, ESPL1, FAM171A2, FBXL19, FEN1,
FHOD3, FOXM1, FXR2, GDAP1L1, GOT2, GPRIN1, GTF3C5, H2AX, HASPIN, HCFC1, HOXC4, ILF3, INA, INCENP, IPO4, JPT1, KHSRP, KIF1B, KIF3C, KIFC1, KLC1, KLC2, L1CAM, LMNB2, MACROH2A2,
MAGED4B, MAP2, MAP4, MAPK12, MARCKSL1, MAST2, MAZ, MBD3, MCM2, MCM4, MCM7, MFN2, MKI67, MPP2, MRPL12, MRPL4, MTA1, MTND5P10, MTRNR2L13, MYBBP1A, MYBL2, MYH13, MYH4, NAA10, NCAPD3,
NCAPH2, NGRN, NLGN2, NOC2L, NONO, NREP, NSG2, NT5C3B, NT5DC2, PAFAH1B3, PCBP4, PFKM, PKIA, PKMYT1, PODXL2, POLD1, POLE, PPFIA3, PPM1G, PPP1R14B, PPP2R1A, PPP5C, PRC1, PRMT1, PRPF19,
PRPF8, PRRC2B, PSMD3, PTMS, PTPRS, RAC3, RANBP1, RANGAP1, RBFOX2, RNF187, RNF40, RP1-146I3.1, RP11-109P14.8, RP11-124D2.7, RP11-215P8.1, RP11-305L7.5, RP11-313E4.1, RP11-347C18.1, RP11-369G6.2, RP11-379K17.5, RP11-543E8.2, RP11-92C4.4, RP5-837J1.1, RPL19P14, RPL34P33,
RPL7P5, RPS15AP25, RPS15AP9, RPS23P7, RPS7P11, RPSAP23, RPSAP25, RPSAP28, RPSAP31, RRP1, RTN1, SGTA, SMARCA4, SMARCB1, SMPD4, SRM, SSRP1, ST8SIA2, STIP1, TENM3, THOP1, TLE1, TMEM201, TNPO2, TOMM40,
TONSL, TRAP1, TRIM28, TRIM34, TUBA1A, TUBB, TUBB2A, TUBB2B, TUBB3, U2AF2, UBA1, UBE2M, UBE2S, UBQLN4, USP11, USP5, VARS1, WASF1, WDR5, WDR62, WNK2, YBX1, YWHAQ, ZMYND19, ZNF768
